# response to photooxidative stress

Organism: Rattus norvegicus
Source: Gene Ontology annotations
Aspect: biological process
Evidence codes: IEA electronic annotation; ISO sequence orthology

Any process that results in a change in state or activity of a cell or organism (in terms of movement, secretion, enzyme production, gene expression, etc.) as the result of a photooxidative stress, the light-dependent generation of active oxygen species. The process begins with detection of the stimulus and ends with a change in state or activity or the cell or organism.

Genes annotated directly (1):
- Nxnl1 (nucleoredoxin-like 1): involved in, IEA; ISO

Identifier: GO:0080183
Parent terms: is a response to oxidative stress
